Organism: Canis lupus familiaris
Source: Gene Ontology annotations
Aspect: biological process
Evidence codes: IEA electronic annotation

Genes annotated directly (1):
- TGFB3 (transforming growth factor beta 3): involved in, IEA

GO term: detection of hypoxia
The series of events in which a stimulus indicating lowered oxygen tension is received by a cell and converted into a molecular signal. Hypoxia, defined as a decline in O2 levels below normoxic levels of 20.8 - 20.95%, results in metabolic adaptation at both the cellular and organismal level.
Identifier: GO:0070483
Synonyms: detection of reduced oxygen levels
Parent terms: is a response to hypoxia; is a detection of oxygen
